Organism: Mus musculus
Source: Gene Ontology annotations
Aspect: biological process
Evidence codes: IDA direct assay; IEA electronic annotation; ISO sequence orthology

Genes annotated directly (4):
- Rhoa (ras homolog family member A): acts upstream of or within, IDA PMID:16254014
- Nr0b1 (nuclear receptor subfamily 0, group B, member 1): involved in, IEA; ISO
- Calr (calreticulin): involved in, IEA; ISO
- Hmga2 (high mobility group AT-hook 2): involved in, ISO

Further genes annotated to more specific terms (42):
- Nr3c1 (nuclear receptor subfamily 3, group C, member 1)
- Ncor1 (nuclear receptor co-repressor 1)
- Cnot1 (CCR4-NOT transcription complex, subunit 1)
- Crebrf (CREB3 regulatory factor)
- Vps11 (VPS11, CORVET/HOPS core subunit)
- Foxp1 (forkhead box P1)
- Smarca4 (SWI/SNF related, matrix associated, actin dependent regulator of chromatin, subfamily a, member 4)
- Zfp366 (zinc finger protein 366)
- Isl1 (ISL1 transcription factor, LIM/homeodomain)
- Vps18 (VPS18 CORVET/HOPS core subunit)
- Clock (clock circadian regulator)
- Sirt1 (sirtuin 1)
- Hdac1 (histone deacetylase 1)
- Phb1 (prohibitin 1)
- Foxh1 (forkhead box H1)
- Cnot2 (CCR4-NOT transcription complex, subunit 2)
- Zbtb7a (zinc finger and BTB domain containing 7a)
- Tcf7l2 (transcription factor 7 like 2, T cell specific, HMG box)
- Tcf21 (transcription factor 21)
- Cdk12 (cyclin dependent kinase 12)
- Cnot9 (CCR4-NOT transcription complex, subunit 9)
- Igf1 (insulin-like growth factor 1)
- Pias2 (protein inhibitor of activated STAT 2)
- Sfrp1 (secreted frizzled-related protein 1)
- Kank2 (KN motif and ankyrin repeat domains 2)
- Ncor2 (nuclear receptor co-repressor 2)
- Per1 (period circadian clock 1)
- Cry2 (cryptochrome circadian regulator 2)
- Cnot3 (CCR4-NOT transcription complex, subunit 3)
- Brca1 (breast cancer 1, early onset)
- Nodal (nodal growth differentiation factor)
- Pten (phosphatase and tensin homolog)
- Trp63 (transformation related protein 63)
- Cry1 (cryptochrome circadian regulator 1)
- Esr2 (estrogen receptor 2 (beta))
- Strn3 (striatin, calmodulin binding protein 3)
- Dab2 (disabled 2, mitogen-responsive phosphoprotein)
- Bmal1 (basic helix-loop-helix ARNT like 1)
- Heyl (hairy/enhancer-of-split related with YRPW motif-like)
- Phb2 (prohibitin 2)
- Lbh (limb-bud and heart)
- Cyp7b1 (cytochrome P450, family 7, subfamily b, polypeptide 1)

GO term: negative regulation of intracellular steroid hormone receptor signaling pathway
Any process that stops, prevents, or reduces the frequency, rate or extent of the activity of any intracellular steroid hormone receptor signaling pathway.
Identifier: GO:0033144
Parent terms: is a regulation of intracellular steroid hormone receptor signaling pathway; is a negative regulation of intracellular signal transduction
Regulates: negatively regulates nuclear receptor-mediated steroid hormone signaling pathway
Child terms with annotated genes: negative regulation of intracellular estrogen receptor signaling pathway (16); negative regulation of androgen receptor signaling pathway (19); negative regulation of nuclear receptor-mediated glucocorticoid signaling pathway (8)
